Transcription factor: ZBTB4 (zinc finger and BTB domain containing 4)
Species: Homo sapiens
Database: ChEA3 tissue library, lung
Content: genes co-expressed with the factor in samples of this tissue

Co-expressed genes (300):
SYNPO, PTPN21, TNS1, TOM1L2, CYBRD1, TNS2, MYO1C, LTBP4, EPAS1, HDAC7, KANK2, ARHGEF17, ADD1, NDST1, SKI, CBX7, TIMP3, LAMB2, HEG1, DAB2IP, CTDSP2, CALCOCO1, TGFBR2, PLXND1, EFCC1,
SH3D19, UBL3, CLIC5, NPNT, KIF1C, RBMS2, CGNL1, SCN4B, TRIM8, SELENOP, SLC12A4, SNX1, WWC2, SORBS3, SNX33, MTARC2, ARAP3, BCL2L2, RAB5B, PHF2, ARHGAP31, AQP1, ARAP1, MGAT3, AOC3,
TNXB, CACNA2D2, ACE, TMEM63B, LMO7, STAT6, WDTC1, NFIX, FIBIN, TBC1D9, ARHGEF2, PRX, DNAJB2, KLF13, MINK1, FOXO4, ADH1B, SFTPA2, ERG, WWC3, TBC1D2B, CLEC14A, FBLN5, PNPLA6, LRP1,
MAMDC2, CTSO, RPS6KA2, CIRBP, ABI3BP, PAPSS2, ADARB1, HSPA12B, IGIP, RAB11FIP1, DAAM2, DLC1, TBX4, TACC1, TSPAN12, SLC39A8, SHANK3, PALM2AKAP2, C1orf198, CNOT12, EMP2, TAOK2, PDZD2, DHCR24, CASKIN2,
GRK5, LAMP1, AHNAK, SUSD2, PRELP, VPS39, CYYR1, EDNRB, WFS1, ZMIZ1, SFTPA1, CDH5, C1QTNF7, ABR, CCDC85A, TEK, RIPOR1, UBP1, CLDN18, ANOS1, SPARCL1, SLC34A2, AQP4, CD93, N4BP1,
DOCK6, RTKN2, VEGFD, ACVRL1, LAPTM4A, CD34, NRBP2, ABCA8, MARF1, ROBO4, ECM2, KCTD12, SLIT3, EPB41L2, ALS2CL, EPB41L5, PAFAH1B1, FMO2, SEMA3B, CSRP1, ADGRF5, ZMYND11, HLF, ANKS1A, VASH1,
FYCO1, LBH, MMRN2, ADAMTS7P3, ADCY6, ENTREP1, NXPH3, ARHGEF15, APLP2, FBLN1, RBPMS, SFTPC, PBX2, GABBR1, FBXW4, EHD2, GIMAP8, MYH10, TIMP2, LAMP3, SLC1A1, TBX2, LIMCH1, DTX4, TLE5,
NEBL, SEPTIN10, DDX17, SASH1, A2M, PLXNA2, PTPRM, IL1R1, MEF2A, FZD1, RAPGEF1, QKI, GORASP1, ALAD, LRIG1, ENG, NOTCH4, RGL1, NEK7, NBL1, TPPP, JCAD, RASL12, IQSEC1, GSN,
CTIF, CAVIN1, EDNRA, AXIN2, ADAMTS8, PTPRB, MAP4, SSTR1, LDB1, LTBP2, CITED2, LMTK1, TMT1A, GNAQ, GPD1L, ASAP3, LDB2, C1orf116, SLC44A2, PPP2CB, H6PD, LHFPL6, MATN3, TMEM125, ZSWIM8,
FHL5, COL6A6, NPR1, ABCA3, GRIA1, HEYL, RXRA, FHL1, CHRDL1, AGER, SELENBP1, COL5A3, PKD2, DNAAF9, ZBTB47, RAI2, CTSZ, IGSF10, RERE, RAB11FIP3, ZBTB22, CABLES1, PDCD6IP, PRKAR1A, LGI3,
KITLG, ATN1, NTN4, SFTA3, KCNS3, SEMA3G, SORT1, TMEM47, LIMD1, MMP28, ARHGEF11, DRAM1, AEBP1, SFTPD, SIK2, PCDHGC3, SCARB2, MYO15B, ARRB1, DPT, CAPN2, DENND3, MGP, SLC15A2, MAP3K6,
BCAM, CAMKK2, ITM2B, SOD3, BCL6B, VIPR1, GPR17, SPRING1, SAP30L, ADCY4, HSD17B4, SHROOM4, EFCAB14, MAOB, NOTCH1, SRRM2, MT-ND6, TNFSF12, SLC5A9, DPYSL2, ATXN1L, ANKRD29, TLE2, MEGF6, ITGA8
